# cAMP-dependent protein kinase inhibitor activity (GO:0004862)

Organism: Homo sapiens
Source: miEAA, GO Annotations indirect mature

microRNAs (185):
hsa-miR-6892-3p, hsa-miR-3689a-3p, hsa-miR-20a-3p, hsa-miR-532-3p, hsa-miR-6815-3p, hsa-miR-4687-5p, hsa-miR-654-3p, hsa-miR-25-3p, hsa-miR-215-5p, hsa-miR-24-2-5p, hsa-miR-1267, hsa-miR-548d-3p, hsa-miR-323a-3p, hsa-miR-519e-3p, hsa-miR-503-5p, hsa-miR-544b, hsa-miR-4423-5p, hsa-miR-6773-3p, hsa-miR-6844, hsa-miR-519d-3p, hsa-miR-548n, hsa-miR-96-5p, hsa-miR-1260b, hsa-miR-4302, hsa-miR-6728-3p,
hsa-miR-6779-3p, hsa-miR-6779-5p, hsa-miR-3658, hsa-miR-580-5p, hsa-miR-4762-5p, hsa-miR-548ah-3p, hsa-miR-6788-5p, hsa-miR-6856-5p, hsa-miR-129-1-3p, hsa-miR-6760-3p, hsa-miR-93-5p, hsa-miR-6871-5p, hsa-miR-3689c, hsa-miR-106a-5p, hsa-miR-6086, hsa-miR-92a-1-5p, hsa-miR-1304-3p, hsa-miR-769-3p, hsa-miR-4469, hsa-let-7b-5p, hsa-miR-3651, hsa-miR-30b-3p, hsa-miR-451b, hsa-miR-4786-5p, hsa-miR-939-3p,
hsa-miR-8069, hsa-miR-7162-3p, hsa-miR-33b-3p, hsa-miR-20a-5p, hsa-miR-17-5p, hsa-miR-4496, hsa-miR-7849-3p, hsa-miR-204-5p, hsa-miR-378g, hsa-miR-5196-5p, hsa-miR-6501-5p, hsa-miR-552-5p, hsa-miR-4747-5p, hsa-miR-6852-5p, hsa-miR-6867-3p, hsa-miR-1236-3p, hsa-miR-548bb-3p, hsa-miR-4685-3p, hsa-miR-744-3p, hsa-miR-200c-5p, hsa-miR-147b-3p, hsa-miR-7113-3p, hsa-miR-6742-3p, hsa-miR-4524a-5p, hsa-miR-6799-3p,
hsa-miR-664b-3p, hsa-miR-210-3p, hsa-miR-4437, hsa-miR-548z, hsa-miR-129-2-3p, hsa-miR-515-3p, hsa-miR-197-3p, hsa-miR-6749-3p, hsa-miR-377-5p, hsa-miR-195-5p, hsa-miR-4524b-5p, hsa-miR-3125, hsa-miR-16-5p, hsa-miR-331-3p, hsa-miR-363-5p, hsa-miR-548t-5p, hsa-miR-4743-3p, hsa-miR-6499-3p, hsa-miR-6809-3p, hsa-miR-20b-5p, hsa-miR-30c-2-3p, hsa-miR-4425, hsa-miR-103a-3p, hsa-miR-548x-3p, hsa-miR-6890-3p,
hsa-miR-548e-5p, hsa-miR-218-5p, hsa-miR-4651, hsa-miR-548j-3p, hsa-miR-651-3p, hsa-miR-5087, hsa-miR-6804-5p, hsa-miR-4524a-3p, hsa-miR-17-3p, hsa-miR-1296-5p, hsa-miR-6777-3p, hsa-miR-6758-5p, hsa-miR-1343-3p, hsa-miR-6745, hsa-miR-3916, hsa-miR-424-5p, hsa-miR-6764-5p, hsa-miR-4674, hsa-miR-642a-5p, hsa-miR-548az-5p, hsa-miR-30d-5p, hsa-miR-3672, hsa-miR-6753-3p, hsa-miR-1273h-5p, hsa-miR-4768-5p,
hsa-miR-548aq-3p, hsa-miR-30c-5p, hsa-miR-6504-3p, hsa-miR-646, hsa-miR-106b-5p, hsa-miR-590-3p, hsa-miR-6864-3p, hsa-miR-526b-3p, hsa-miR-324-3p, hsa-miR-331-5p, hsa-miR-6879-3p, hsa-miR-6833-3p, hsa-miR-4652-3p, hsa-miR-3679-3p, hsa-miR-3173-5p, hsa-miR-4726-3p, hsa-miR-26b-5p, hsa-miR-3689b-3p, hsa-miR-655-5p, hsa-miR-4666a-3p, hsa-miR-579-3p, hsa-miR-1246, hsa-miR-548ae-3p, hsa-miR-15b-5p, hsa-miR-6515-3p,
hsa-miR-2113, hsa-miR-548aj-3p, hsa-miR-30e-5p, hsa-miR-608, hsa-miR-7515, hsa-miR-1283, hsa-miR-6838-5p, hsa-miR-769-5p, hsa-miR-6783-3p, hsa-miR-5696, hsa-miR-887-5p, hsa-miR-550a-3p, hsa-miR-6505-5p, hsa-miR-15a-5p, hsa-miR-139-3p, hsa-miR-30c-1-3p, hsa-miR-2392, hsa-miR-548ac, hsa-miR-1915-3p, hsa-miR-30b-5p, hsa-miR-6859-5p, hsa-miR-367-5p, hsa-miR-155-5p, hsa-miR-497-5p, hsa-miR-4287,
hsa-miR-24-1-5p, hsa-miR-4684-5p, hsa-miR-192-5p, hsa-miR-4772-3p, hsa-miR-2276-5p, hsa-miR-548am-3p, hsa-miR-6780a-5p, hsa-miR-30a-5p, hsa-miR-548h-3p, hsa-miR-6840-3p
